Tetrahydrofolate Metabolic Process (GO:0046653)
Homo sapiens, Enrichr library GO Biological Process 2026

Set type: genes annotated to a Gene Ontology biological process
Resource: http://www.geneontology.org/

Genes (11):
DHFR DHFR2 MTHFD1 MTHFD2 MTHFD2L MTHFR MTHFS MTR SHMT1 SHMT2 TYMS
